# Diffuse Alveolar Damage

Organism: Homo sapiens
Source: Harmonizome dataset DisGeNET Gene-Disease Associations
Set type: disease
Association: gene-disease associations curated from genetic association studies
Measurement: genetic association by data aggregation from genome-wide association and other genetic association studies

Genes (21):
DCN, ASCC2, KRT14, IL17A, HPSE, TPX2, PMEL, SND1, SFTPB, SARS1, NFKB2, OAS3, SART3, CUX1, FKBP4, SARS2, SDC1, SFTPD, PSIP1, MMP9, GTF2H4

Link: https://www.disgenet.org/browser/0/1/0/C1262020
